# Chromosome 12 12p trisomy

Organism: Homo sapiens
Source: Enrichr library Rare Diseases GeneRIF Gene Lists
Set type: genes associated with a disease
Resource: https://www.ncbi.nlm.nih.gov/gene/about-generif

Genes (9):
ITGB2, ITGB7, NOTCH1, ITGAM, GRIN2B, ITGAL, FGFR3, BCL2, ITGB1
